cell tip
Schizosaccharomyces pombe, Gene Ontology annotations

The region at the end of the longest axis of a cylindrical or elongated cell.

Identifier: GO:0051286
Synonyms: cell end
Parent terms: is a cell pole
Child terms with annotated genes: plasma membrane of cell tip (34); growing cell tip (42); non-growing cell tip (9); mating projection tip (52); cell cortex of cell tip (72)
Aspect: cellular component
Evidence codes: EXP inferred from experiment; HDA high-throughput direct assay; IBA biological aspect of ancestor; IDA direct assay; IEA electronic annotation

Genes annotated directly (169):
- SPOM_SPAPB17E12.09: is active in, HDA PMID:16823372
- mug113: is active in, HDA PMID:16823372
- pob1: is active in, IDA PMID:12206652; HDA PMID:16823372; IBA
- pdk1: is active in, HDA PMID:16823372
- bgs1: is active in, IDA PMID:16421926; IDA PMID:27974503
- tco1: is active in, HDA PMID:16823372
- SPOM_SPCC330.07C: is active in, HDA PMID:16823372
- aat1: is active in, HDA PMID:16823372
- pal1: is active in, IDA (existence overlaps mitotic interphase) PMID:15975911; IDA PMID:25720772
- nif1: is active in, HDA PMID:16823372; IDA PMID:20870879; EXP (existence overlaps mitotic G2 phase) PMID:24047646
- pal2: is active in, HDA PMID:16823372
- mug110: is active in, HDA PMID:16823372
- dal51: is active in, HDA PMID:16823372
- rga5: is active in, IDA PMID:12519200 | located in, IEA
- rgf2: is active in, IDA (existence overlaps mitotic intra-S DNA damage checkpoint signaling) PMID:24478458
- mug170: is active in, HDA PMID:16823372
- bgs3: is active in, IDA PMID:27974503
- ssm4: is active in, IBA
- sec2: is active in, HDA PMID:16823372; IBA
- SPOM_SPBC36.11: is active in, HDA PMID:16823372
- SPOM_SPBP8B7.26: is active in, HDA PMID:16823372
- myo1: is active in, IDA PMID:26345368; IBA
- inp53: is active in, HDA PMID:16823372
- pmo25: is active in, HDA PMID:16823372
- mug30: is active in, HDA PMID:16823372
- scd2: is active in, HDA PMID:16823372
- sle1: located in, EXP PMID:22869600; IEA
- csr103: is active in, HDA PMID:16823372
- crn1: is active in, IDA PMID:20870879
- gef1: is active in, IDA PMID:19646873
- adf1: is active in, HDA PMID:16823372
- byr1: is active in, IDA PMID:11683500 | located in, IEA
- mkh1: is active in, HDA PMID:16823372
- ght6 (plasma membrane glucose/fructose:proton symporter Ght6): is active in, HDA PMID:16823372
- glm1: is active in, HDA PMID:16823372
- ecm33: is active in, IDA PMID:24454826
- SPOM_SPBC18H10.05: is active in, HDA PMID:16823372
- mak1: is active in, HDA PMID:16823372
- tea5: is active in, HDA PMID:16823372
- tea3: located in, EXP PMID:12007420; IEA
- gas2: is active in, IDA PMID:21124977 | located in, IEA
- SPOM_SPAC16A10.01: is active in, HDA PMID:16823372 | located in, IEA
- ags1: is active in, IDA PMID:27974503
- spa2: is active in, HDA PMID:16823372 | located in, IDA PMID:40931936; IEA
- opy1: is active in, HDA PMID:16823372 | located in, IEA
- SPOM_SPAC4H3.01: is active in, HDA PMID:16823372
- ppk15: is active in, HDA PMID:16823372
- act1: is active in, HDA PMID:16823372 | located in, IEA
- shk1: is active in, IDA PMID:11972773; HDA PMID:16823372; IDA (existence overlaps mitotic prophase) PMID:19029336; IDA (existence overlaps mitotic interphase) PMID:19029336
- mam1: is active in, HDA PMID:16823372
- arc2 (ARP2/3 actin-organizing complex subunit Arc34): is active in, HDA PMID:16823372
- cog4: is active in, HDA PMID:16823372
- inp2 (myosin-binding vezatin family protein Inp2): is active in, HDA PMID:16823372
- bgs4 (cell wall and secondary septum 1,6 branched 1,3-beta-glucan synthase catalytic subunit Bgs4): is active in, IDA PMID:15615781; IDA PMID:20870879; IDA (existence overlaps mitotic interphase) PMID:25977474; IDA PMID:27974503
- mug33: is active in, HDA PMID:16823372
- rga1: is active in, HDA PMID:16823372 | located in, EXP PMID:11737264; IEA
- cfh1: is active in, HDA PMID:16823372
- dis2: is active in, IDA PMID:21703453
- SPOM_SPAC24B11.07C: is active in, HDA PMID:16823372
- rga7: is active in, IDA PMID:25720772; IDA (existence overlaps mitotic interphase) PMID:25977474; IBA | located in, IEA
- gtp1: is active in, HDA PMID:16823372
- pvg2: is active in, IDA PMID:15173185
- mor2: is active in, HDA PMID:16823372; IBA
- mob2: is active in, HDA PMID:16823372
- pck2: is active in, HDA PMID:16823372
- rng10: is active in, HDA PMID:16823372; IDA (existence overlaps mitotic interphase) PMID:27168121; IDA (existence overlaps mitotic interphase) PMID:27385337 | located in, IEA
- exo70: is active in, IDA (existence overlaps mitotic interphase) PMID:11854409
- trk1: is active in, HDA PMID:16823372
- bbc1: is active in, HDA PMID:16823372
- tea1: is active in, IDA (existence overlaps mitotic interphase) PMID:12034771; IDA PMID:14596912; IDA (existence overlaps mitotic M phase) PMID:15184402; HDA PMID:16823372; 2 more
- par2 (serine/threonine protein phosphatase PP2A regulatory subunit B-56 Par2): is active in, IDA PMID:10757751; HDA PMID:16823372 | located in, IEA
- bun107 (WD repeat-containing protein): is active in, HDA PMID:16823372; HDA PMID:20838651 | located in, IEA
- pom1 (DYRK family cell polarity protein kinase Pom1): is active in, IDA PMID:12206652; IDA PMID:20870879; IDA PMID:22174761; EXP (existence overlaps mitotic M phase; existence overlaps mitotic interphase) PMID:24047646; 1 more | located in, EXP PMID:11230130; EXP PMID:11950884; EXP PMID:14663827; IEA
- pma2: is active in, HDA PMID:16823372
- tea4: is active in, IDA PMID:19646873; IDA PMID:20870879; IDA PMID:21703453; IDA PMID:25720772; 1 more
- uvi15 (tail anchored plasma membrane protein Uvi15): is active in, HDA PMID:16823372 | located in, IEA
- syb1: is active in, IDA PMID:21652630
- pun1: is active in, HDA PMID:16823372 | located in, IEA
- kin1: is active in, HDA PMID:16823372
- rsn1: is active in, HDA PMID:16823372
- grh1: is active in, HDA PMID:16823372
- shd1: is active in, HDA PMID:16823372; IBA
- per1: is active in, HDA PMID:16823372
- SPOM_SPBC1198.03C: is active in, HDA PMID:16823372
- arc3: is active in, HDA PMID:16823372
- sds23: is active in, IDA PMID:9242669
- ypp1 (cargo transport protein Ypp1): is active in, HDA PMID:16823372
- cdc15: is active in, HDA PMID:16823372
- SPOM_SPBC25B2.10 (Usp (universal stress protein) family protein): is active in, HDA PMID:16823372 | located in, IEA
- sec6 (exocyst complex subunit Exo3): is active in, IDA (existence overlaps mitotic interphase) PMID:11854409; IDA PMID:21652630; IDA PMID:25724972 | located in, IEA
- cam1: is active in, IBA
- SPOM_SPCC965.13: is active in, HDA PMID:16823372
- scd1: is active in, IDA PMID:11063680
- sec10: is active in, IDA (existence overlaps mitotic interphase) PMID:11854409; IDA PMID:21652630
- cnt6 (centaurin ADOP ribosylation factor GTPase-activating protein): is active in, HDA PMID:16823372 | located in, IEA
- spo20: is active in, IDA PMID:11294895; IDA (existence overlaps mitotic M phase) PMID:11294895; IDA (existence overlaps mitotic interphase) PMID:11294895; IDA PMID:20870879
- ync13: is active in, HDA PMID:16823372; EXP (existence overlaps mitotic interphase) PMID:30044717 | located in, IEA
- stg1: is active in, HDA PMID:16823372
- rgf1: is active in, IDA PMID:16291723; IDA PMID:24478458
- fsh2: is active in, HDA PMID:16823372
- rid1: is active in, HDA PMID:16823372
- tip1 (CLIP170 family protein Tip1): is active in, HDA PMID:16823372
- uds1: is active in, HDA PMID:16823372; HDA (existence overlaps mitotic cell cycle phase) PMID:22146723 | located in, IEA
- apm1: is active in, HDA PMID:16823372
- fic1: is active in, HDA PMID:16823372; IDA (existence overlaps mitotic interphase) PMID:19139265; IDA PMID:32878942
- dal52: is active in, HDA PMID:16823372
- ucp3: is active in, HDA PMID:16823372
- abp1 (cofilin/tropomyosin family protein abp1): is active in, HDA PMID:16823372
- aip1: is active in, HDA PMID:16823372
- apm3: is active in, HDA PMID:16823372
- bzz1: is active in, HDA PMID:16823372; IBA | located in, IEA
- acp1: is active in, HDA PMID:16823372
- bun62: is active in, HDA PMID:20838651 | located in, IEA
- sro7: is active in, HDA PMID:16823372
- ppk16: is active in, HDA PMID:16823372
- oca2: is active in, HDA PMID:16823372
- cyk3: is active in, HDA PMID:16823372 | located in, IEA
- rga4: is active in, IBA | located in, IEA
- rga3 (Rho-type GTPase-activating protein Rga3): is active in, HDA PMID:16823372; IBA | located in, EXP PMID:10759889; IEA
- bud6: is active in, IDA (existence overlaps mitotic interphase) PMID:15184402; IDA PMID:20870879; IBA
- sec8 (exocyst complex subunit Exo4): is active in, IDA (existence overlaps mitotic interphase) PMID:11854409; IDA PMID:21652630 | located in, IEA
- rad25: is active in, HDA PMID:16823372
- skb1: is active in, IDA PMID:11278267 | located in, EXP PMID:12646585; IEA
- SPOM_SPAPB1A10.13: is active in, HDA PMID:16823372
- irs4: is active in, HDA PMID:16823372
- dip1: is active in, HDA PMID:16823372 | located in, IEA
- SPOM_SPCC757.11C: is active in, HDA PMID:16823372
- twf1: is active in, HDA PMID:16823372
- klp8: is active in, HDA PMID:16823372
- sec5: is active in, HDA PMID:16823372
- ubp9: is active in, HDA PMID:20838651 | located in, IEA
- cdc42: is active in, IDA PMID:20870879 | located in, IEA
- SPOM_SPBP4H10.14C: is active in, HDA PMID:16823372
- yea4: is active in, HDA PMID:16823372
- sec3: is active in, HDA (existence overlaps mitotic cell cycle phase) PMID:22146723; EXP PMID:22768263
- knk1: is active in, HDA PMID:16823372 | located in, IEA
- SPOM_SPBC15C4.04C: is active in, HDA PMID:16823372
- SPOM_SPAC2E12.03C: is active in, HDA PMID:16823372
- arc1 (ARP2/3 actin-organizing complex WD repeat subunit Sop2): is active in, HDA PMID:16823372
- sec73: is active in, HDA PMID:16823372
- fet4: is active in, HDA PMID:16823372
- myo52: is active in, IDA PMID:11359928; IDA PMID:16421926; HDA PMID:16823372; IDA PMID:23051734
- for3: is active in, IDA (existence overlaps mitotic interphase) PMID:15184402 | located in, EXP PMID:11696322; EXP PMID:12415007; EXP PMID:15809031; IEA
- btn1: is active in, IDA (existence overlaps cellular response to heat) PMID:18346214
- chr4: is active in, IDA PMID:15449309
- tea2: is active in, IDA (existence overlaps cell quiescence) PMID:11018050; IDA (existence overlaps mitotic interphase) PMID:11018050
- sog2: is active in, HDA PMID:16823372
- SPOM_SPBC15C4.06C: is active in, HDA PMID:16823372
- pfd5 (prefoldin subunit 5): is active in, IDA PMID:11683500
- sec1: is active in, HDA PMID:16823372
- sec74: is active in, HDA PMID:16823372 | located in, IEA
- pof6: is active in, IDA PMID:12511573
- mso1: is active in, HDA PMID:16823372
- cki3: is active in, IDA PMID:26525038
- csc1: is active in, HDA PMID:16823372
- syj1: is active in, HDA PMID:16823372
- mug72: is active in, HDA PMID:10759889
- mug166: is active in, HDA PMID:16823372
- cam2: is active in, IBA
- rho5: is active in, IDA (existence overlaps mitotic interphase) PMID:16146630 | located in, IEA
- mac1: is active in, HDA PMID:16823372 | located in, IEA
- mod5: is active in, IDA PMID:20870879; IDA PMID:25720772
- etd1: is active in, HDA PMID:16823372
- rga2: is active in, HDA PMID:16823372; IBA | located in, IEA
- aly2: is active in, HDA PMID:16823372
- psy1: is active in, IDA (existence overlaps mitotic interphase) PMID:21832151
- tna1: is active in, HDA PMID:16823372
- dma1: is active in, IDA (existence overlaps mitotic interphase) PMID:29975113
- cka1: is active in, IDA PMID:23462181

Genes annotated directly: located in, IEA (11):
cat1, dni1, gas1, gyp3, pos1, rga10, rga6, rga8, rga9, rho1, slm1

Further genes annotated to more specific terms (70):
- acp2 (F-actin-capping protein beta subunit acp2)
- agn1 (cell wall glucan endo-1,3-alpha-glucosidase Agn1)
- agn2 (glucan endo-1,3-alpha-glucosidase Agn2)
- apl1 (AP-2 adaptor complex subunit Apl1)
- apl3 (AP-2 adaptor complex subunit Alp3)
- apm4 (AP-2 adaptor complex subunit Apm4)
- arc5 (ARP2/3 actin-organizing complex subunit Arc5)
- arf6 (ADP-ribosylation factor-like protein Arf6)
- arp2 (ARP2/3 actin-organizing complex actin-related protein subunit Arp2)
- arp3 (ARP2/3 actin-organizing complex actin-related protein subunit Arp3)
- cap1 (adenylyl cyclase-associated protein Cap1)
- cdc12 (cytokinetic formin Cdc12)
- cdc3 (profilin)
- cdc8 (tropomyosin)
- cmk2 (MAPK-activated protein kinase Cmk2)
- cta3 (P-type calcium transport ATPase Cta3)
- dni2 (claudin-like protein Dni2)
- ede1 (EPS15 repeat-containing family actin cortical patch component protein)
- end4 (clathrin adaptor End4)
- eng1 (cell septum surface endo-1,3-beta-glucanase Eng1)
- eng2 (endo-1,3(4)-beta-glucanase)
- exg1 (cell wall glucan 1,6-beta-glucosidase Exg1)
- exg2 (glucan glucosidase exg2)
- exg3 (cell wall glucan 1,3-beta-glucosidase Exg3)
- exo8 (exocyst complex subunit Exo84)
- fhn1 (eisosome assembly protein Fhn1)
- fus1 (formin Fus1)
- gap1 (GTPase-activating protein Gap1)
- ght1 (plasma membrane high-affinity glucose:proton symporter Ght1)
- ght3 (plasma membrane gluconate:proton symporter Ght3)
- ght4 (hexose transporter Ght4)
- ght5 (plasma membrane high-affinity glucose/fructose:proton symporter Ght5)
- gpa1 (G-protein alpha subunit)
- gtb1 (gamma-tubulin)
- hhp2 (serine/threonine protein kinase (CK1 family) Hhp2)
- hob1 (BAR adaptor protein Hob1)
- hob3 (BAR adaptor protein Hob3)
- mal3 (microtubule-binding protein Mal3)
- mam2 (pheromone p-factor receptor Mam2)
- mam3 (cell surface adhesion protein for conjugation Mam3)
- map3 (pheromone M-factor receptor Map3)
- map4 (agglutination protein Map4)
- meu17 (glucan-alpha-1,4-glucosidase)
- myo51 (myosin type V)
- nhe1 (plasma membrane/prospore membrane sodium ion/proton antiporter Nhe1/Sod2)
- num1 (dynein-anchoring factor Num1)
- orb6 (serine/threonine protein kinase Orb6)
- pck1 (protein kinase C (PKC)-like Pck1)
- pgt1 (plasma membrane glutathione transmembrane transporter Pgt1)
- pkd2 (plasma membrane TRP-like calcium ion channel Pkd2)
- prm1 (conjugation protein Prm1)
- ptr2 (PTR family peptide transporter)
- pub2 (HECT-type ubiquitin-protein ligase E3 Pub2)
- ras1 (GTPase Ras1)
- rax2 (cell polarity factor Rax2)
- rho2 (Rho family GTPase Rho2)
- rng9 (protein Rng9)
- sbg1 (actinomyosin ring linker protein Sbg1)
- ssp1 (calcium/calmodulin-dependent (CaMKK) protein kinase Ssp1)
- ste6 (RasGEF Ste6)
- ste7 (meiosis specific arrestin family membrane adaptor Ste7)
- syt22 (guanyl-nucleotide exchange factor)
- tcb3 (tricalbin)
- thi9 (plasma membrane thiamine/proton high affinity transmembrane transporter Thi9)
- trs120 (TRAPP complex subunit Trs120)
- vrp1 (verprolin)
- wsc1 (transmembrane receptor Wsc1)
- wsp1 (actin assembly factor)
- ypt2 (GTPase Ypt2)
- ypt3 (Rab11 family GTPase Ypt3)
